Organism: Homo sapiens
Source: Harmonizome dataset GO Biological Process Annotations 2015
Set type: biological process

Genes (12):
- AGRN (agrin)
- CNTN2 (contactin 2)
- CNTNAP2 (contactin associated protein 2)
- GLDN (gliomedin)
- KCNIP2 (potassium voltage-gated channel interacting protein 2)
- MTCH1 (mitochondrial carrier 1)
- MYOC (myocilin)
- NFASC (neurofascin)
- NRCAM (neuronal cell adhesion molecule)
- PICK1 (protein interacting with PRKCA 1)
- SCLT1 (sodium channel and clathrin linker 1)
- SPTBN4 (spectrin beta, non-erythrocytic 4)

Gene set: neuronal ion channel clustering
The process in which voltage-gated ion channels become localized to distinct subcellular domains in the neuron. Specific targeting, clustering, and maintenance of these channels in their respective domains are essential to achieve high conduction velocities of action potential propagation. (Gene Ontology, GO_0045161)
Link: http://amigo.geneontology.org/amigo/term/GO:0045161
